Organism: Homo sapiens
Source: Harmonizome dataset DisGeNET Gene-Phenotype Associations
Set type: phenotype
Association: gene-phenotype associations curated from genetic association studies
Measurement: genetic association by data aggregation from genome-wide association and other genetic association studies

Genes (16):
NEK1, ATP6V1A, KLHL7, COG4, ATP7A, AFG2A, VPS13B, BRAF, CLDN1, MSTO1, ATP6V0A2, ATP6V1E1, SMC3, AFF4, ASXL1, SIN3A

Set: Thick Hair
Increased density of hairs, i.e., and elevated number of hairs per unit area. (Human Phenotype Ontology, HP_0100874)
Link: https://www.disgenet.org/browser/0/1/0/C4073184
